GO term: positive regulation of autophagosome assembly
Species: Macaca mulatta
Database: Gene Ontology annotations
Description: Any process that activates or increases the frequency, rate or extent of autophagic vacuole assembly.
Identifier: GO:2000786
Synonyms: positive regulation of autophagic vacuole assembly; positive regulation of autophagosome biosynthesis; positive regulation of autophagosome formation
Parent terms: is a positive regulation of macroautophagy; is a positive regulation of vacuole organization; is a positive regulation of organelle assembly; is a regulation of autophagosome assembly
Regulates: positively regulates autophagosome assembly
Aspect: biological process
Evidence codes: IBA biological aspect of ancestor; IEA electronic annotation

Genes annotated directly (2):
- RAB3GAP1 (RAB3 GTPase activating protein catalytic subunit 1): involved in, IEA; IBA
- SNX4 (sorting nexin 4): involved in, IBA; IEA

Genes annotated directly: involved in, IEA (18):
ATG2A, ATM, CHEK2, LRSAM1, MOAP1, PIP4K2A, PIP4K2B, PIP4K2C, RAB3GAP2, RALB, SH3GLB1, SNX18, SNX30, SNX7, TRIM32, USP33, WDR45, WIPI1
